condensed chromosome, centromeric region (GO:0000779)
Drosophila melanogaster, FlyEnrichr library GO Cellular Component 2018

Set type: genes annotated to a Gene Ontology cellular component

Genes (14):
- lwr (lesswright)
- Cap-D2 (CAP-D2 condensin subunit)
- SA1 (Stromalin 1)
- Cenp-C (Centromeric protein-C)
- Cap-D3 (Chromosome associated protein D3)
- Kebab (Kinetochore and EB1 associated basic protein)
- aurA (aurora A)
- aurB (aurora B)
- ord (orientation disruptor)
- Su(var)205 (Suppressor of variegation 205)
- mei-S332 (meiotic from via Salaria 332)
- cid (centromere identifier)
- Nup133 (Nucleoporin 133kD)
- Sumo (Small ubiquitin like modifier)
